microRNA set: GO0030879 mammary gland development
Species: Rattus norvegicus
Database: miEAA, miRWalk GO mature

microRNAs (8):
- rno-miR-221-3p
- rno-miR-206-3p
- rno-miR-320-3p
- rno-miR-222-3p
- rno-miR-133b-3p
- rno-miR-378a-3p
- rno-miR-144-3p
- rno-miR-1-3p
